# e3

Organism: Pristionchus pacificus
Source: WormBase anatomy annotations

pharyngeal epithelial cell, type 3.

Genes expressed here (1):
- Ppa-nas-6: WBPaper00066305

Identifier: WBbt:0003714
Parent terms: is a pharyngeal epithelial cell; part of procorpus
